Organism: Homo sapiens
Source: ChEA3 tissue library, osteoblast
Content: genes co-expressed with the factor in samples of this tissue

Co-expressed genes (300):
GTPBP10, ZNF280D, KRABD5, ZNF254, ARL5A, MTPAP, ZNF286A, ZNF426, SLC25A51, ZNF780A, PPP1R2, THUMPD1, ZNF639, MTERF1, MTIF2, USP15, GAN, RO60, PHF14, STXBP4, WDR89, CSNK1G3, NAPG, PHF3, EPC1,
RICTOR, ZNF644, SMAD2, BDP1, AP002962.1, PEX13, CLPX, ZNF283, DNAH14, STRN3, GDAP2, SLC22A25, ZNF121, TMEM33, CNTLN, CCDC169, ANGPTL3, ATE1, DCP2, GTPBP8, ZNF562, ZNF652, LRRC58, TBC1D32, TMEM65,
ZNF250, CYP20A1, SLC16A7, APC, ZNF595, ZNF28, PURA, ATF2, LCLAT1, ANKAR, ZBTB35, NOTCH2NLA, ZNF563, ZNF813, CCDC91, RAB33B, ZNF252P, BNIP2, SLC25A46, VAPA, GLRA3, ZNF277, ZCCHC7, TRAPPC3L, ZNF557,
ZNF264, NFATC3, ACSM2B, LIN7C, ZNF268, CPSF2, SHPRH, CC2D2B, ZNF765, SENP5, WAPL, ZNF844, MAPK9, ITPRID1, PRPF18, DPH6, SRFBP1, SPATA6L, EIF2A, ZNF790, RP11-226E21.4, RAP2A, USP8, NRSN1, PCCA,
RP11-484L7.2, LHFPL5, FAM76A, H2BC7, H3C11, ZNF124, AP004289.1, TWF1, APLF, DNAJC24, RABGAP1L, MRPS30, RP4-597J3.1, C6orf163, SPATA17, ENPP7P8, H3C2, FCRL5, GTF2IP7, LCORL, CLASP2, VMA21, TLK2, UFSP2, PRDM5,
ZNF564, RBM7, RP11-453N18.1, ZNF586, HTR3B, THAP5, KIAA0825, RP11-709A23.2, FOXP1, SPATA7, BMP2KL, BAZ2B, H2AC8, MPPED2, ASPA, TET2, RP11-749H20.3, RP11-123C21.3, ARHGAP15, GCFC2, MIB1, CYB5R4, H3C1, ZRANB3, ZZZ3,
KTN1, RP11-8L18.2, H3C3, PIAS2, COPS2, AGO3, RGSL1, IRAK1BP1, CRK, H2AC12, PUS7L, PALS2, OTULIN, AGO1, SGK3, TSPAN19, TRIM33, H4C3, BROX, H4C11, RNF168, ANGEL2, INTS6, PPEF2, ATAD2B,
ANKRD20A19P, RB1CC1, CYP46A1, PLEKHA3, B4GALNT2, BEND6, ADAM32, DELEC1, ADGB, RP11-437B10.1, RP11-33B1.1, CHP1, TMX2P1, RLIM, KIAA0586, EFCAB5, ZNF791, GPATCH2, RP11-507M3.1, ICA1L, NPAT, PLLP, PANK3, POU5F2, ZNF543,
SYAP1, PTPN4, FAM135A, PDE12, H2AC11, CCSER1, TPH2, H2BC3, AC000367.1, ZNF487, LRIG2, H2AC17, VNN3P, HECA, AC092881.1, PYGO1, SLC1A6, TIGD1, EPC2, ATMIN, ZNF484, ZNF669, TPRXL, ARIH1, CD6,
CIBAR1, H3C10, ERBIN, ZNF782, TBC1D31, BSPRY, UGT1A1, ALMS1, REST, RPS4XP5, H1-4, CEP70, ZNF845, ANKRD30BL, USP16, ZNF660, GPR83, FYB2, ZBP1, H2AC13, ZNF141, ZNF675, RIF1, AP3B2, SBF2,
H3C13, FBXO15, H4C6, RP11-9J18.1, MPV17L, RPS15AP6, DUTP7, SERPINA10, PHF20L1, TRAPPC8, ZNF442, LNX2, PATE2, ATL3, ZNF788P, CIAO2AP1, CHRM5, RP11-320P11.1, HMGB1P23, RP11-160A9.3, PIK3C2A, ERVW-1, CCDC171, GNAI3, H2AC14,
MED13, ZNF451, IGFL4, RP11-551L14.4, TAS2R18P, COX18, RP11-454F8.2, ZNF490, ZYG11B, CYP51A1, RP11-646I6.3, SLC34A2, ZNF638, GPR137C, MGA, RP11-113D6.10, CELF1, RP11-384L8.2, BAG4, FAM151B, SHLD2, ZNF708, MRPL19, DYNAP, UBE2D4

Transcription factor: ZNF480 (zinc finger protein 480)
